# RAPGEF6

Organism: Homo sapiens
Source: Harmonizome dataset Pathway Commons Protein-Protein Interactions
Set type: interacting protein
Association: protein-protein associations from low-throughput or high-throughput protein-protein interaction data
Measurement: association by data aggregation

Rap guanine nucleotide exchange factor (GEF) 6.  (NCBI Entrez Gene Database, 51735)

Genes (173):
ZFP36L2, MARK3, PPP2R5D, PTPN13, BLTP3B, ERP44, HGS, TP53BP2, MCMBP, TBC1D22A, YWHAQ, CDK16, HDAC7, MTMR12, WNK1, PPFIA1, PUM1, REEP4, CLASP1, HSPA4, TSC2, MAP2K1, PIK3C2A, VPS33B, FASN,
DOCK11, STUB1, YWHAE, CDC25C, GRIP1, DENND4C, TEAD3, CYFIP2, LARP1, MYC, MAX, MAST2, HDAC5, CEP170B, HSPH1, WBP2, LIN7C, SHKBP1, NELFB, PPP1CA, NAV1, CDK17, EIF4E2, TPD52L1, CDC42EP1,
TAF1, VIPAS39, FOXO3, ARHGEF2, SAMD4A, SIPA1L3, MTREX, TANC2, RAPGEF2, KIAA1671, YWHAB, IRS2, PATJ, AMOTL1, RAB11FIP1, RAP2A, RALGPS2, AMOT, STAM, PPFIBP1, EXO1, CBL, R3HDM1, NADK, KIAA0930,
PLEKHA7, R3HDM2, KIF1C, CEP170, RAF1, SH3RF3, TTC28, SAMD4B, MAP2K2, DDX6, NEDD4, TBC1D1, ARAF, GARRE1, GIGYF1, RTKN, AMPD2, CRTC3, SHROOM3, BRAF, DMTN, SCHIP1, LMO7, CRTC2, PAK4,
IRS4, MARK2, GAPVD1, NELFA, GIGYF2, PLEKHA5, DENND1A, MARK1, KLC4, YWHAZ, NCKIPSD, MRAS, PALS1, PPM1H, YWHAG, SACK1B, LATS1, PFKFB2, RASAL2, CCDC6, AGAP3, HYOU1, CLASP2, PARP8, ABLIM1,
CAMKK1, PKP2, AMOTL2, SORBS1, MPDZ, HSPA4L, UBC, PHLDB2, YAP1, TBC1D5, STK3, LIMA1, BAD, HDAC4, LUZP1, SH3RF1, NF2, KIF1B, TRIM32, BAIAP2, SORBS2, CDK18, MAP3K2, RAP1A, ZCCHC8,
NRF1, RICTOR, SRGAP2, SH3PXD2A, USP8, ABCA1, NCKAP1, CPVL, EPB41L3, HNF4A, DENND4A, CYLD, KLC2, EDC3, TBC1D4, PTPN14, PI4KB, USP54, KSR1, NF1, TBC1D22B, RAB11FIP2, YWHAH

Link: http://www.ncbi.nlm.nih.gov/gene/51735
